Cell type: GATA1 cells, Heart
Species: Mus musculus
Database: singleCellBase
Papers: A cellular atlas of Pitx2- dependent cardiac development
Tissue: Heart

Markers, PMID 31201182 (1):
- Gata1 (GATA binding protein 1)
